Organism: Caenorhabditis elegans
Source: Alliance of Genome Resources disease annotations
Evidence codes: IEA electronic annotation

Associated genes (2):
- ttx-1 (Homeobox protein ttx-1): implicated via orthology, IEA based on CRX (Hsa)
- ceh-37 (Homeobox domain-containing protein;Homeobox protein ceh-37): implicated via orthology, IEA based on Crx (Mmu)

Disease: Leber congenital amaurosis 7
A Leber congenital amaurosis that has material basis in mutation in the CRX gene on chromosome 19q13.
Identifier: DOID:0110333
Synonyms: LCA7
Parent terms: is a monogenic disease; is a Leber congenital amaurosis
